Organism: Drosophila melanogaster
Source: FlyBase phenotype annotations (phenotypic class, or the anatomical structure affected)

Genes whose perturbation gives this phenotype (1):
- Nrg (Neuroglian): Nrg<l10> (heat sensitive) PMID:9058324

Phenotype: abdominal 6 lateral trichoid sensillum lh2
Any abdominal lateral trichoid sensillum lh2 (FBbt:00002847) that is part of some abdominal segment 6 (FBbt:00000027).
Identifier: FBbt:00002853
Synonyms: abdominal 6 lateral sensillum trichodeum lh2
Parent terms: is a abdominal lateral trichoid sensillum lh2; part of larval abdominal segment 6
